microRNA set: negative regulation of Schwann cell proliferation (GO:0010626)
Species: Rattus norvegicus
Database: miEAA, GO Annotations indirect mature

microRNAs (1):
- rno-miR-21-5p
